Organism: Mus musculus
Source: miEAA, miRWalk Organs mature

microRNAs (3):
- mmu-miR-184-3p
- mmu-miR-31-5p
- mmu-miR-150-5p

microRNA set: Retina
